Organism: Homo sapiens
Source: Enrichr library Reactome 2022
Set type: genes taking part in a curated pathway
Resource: https://reactome.org/download-data

Genes (19):
RPS27A, UFD1, SPRTN, PCNA, RFC3, RCHY1, NPLOC4, SLC19A1, RPA3, POLR1B, RFC5, UBC, POLR1A, VCP, UBB, UBA52, RFC2, RFC4, POLH

Gene set: Translesion Synthesis By POLH R-HSA-110320
